Organism: Xenopus laevis
Source: Alliance of Genome Resources disease annotations
Evidence codes: IEA electronic annotation

Associated genes (1):
- myo7a.L (myosin 7a L homeolog): implicated via orthology, IEA based on MYO7A (Hsa)

Disease: autosomal recessive nonsyndromic deafness 2
An autosomal recessive nonsyndromic deafness that has material basis in mutation in the MYO7A gene on chromosome 11q13.
Identifier: DOID:0110477
Synonyms: autosomal recessive deafness 2; AUTOSOMAL RECESSIVE NONSYNDROMIC HEARING LOSS 2; DFNB2; neurosensory nonsyndromic recessive deafness 2; NSRD2
Parent terms: is a autosomal recessive nonsyndromic deafness
